Maculabatis gerrardi: curated Gene Ontology annotations
Source: UniProt-GOA
Evidence codes: ISS sequence or structural similarity

mitochondrial inner membrane (cellular component, GO:0005743)
- mt-cyb (Cytochrome b): located in, ISS
